Gene set: Bronchopulmonary Dysplasia
Species: Homo sapiens
Database: Enrichr library PhenGenI Association 2021
Set type: genes mapped to variants associated with a trait
Resource: https://www.ncbi.nlm.nih.gov/gap/phegeni

Genes (35):
- MAGI2 (membrane associated guanylate kinase, WW and PDZ domain containing 2)
- LOC100506457
- PLXDC2 (plexin domain containing 2)
- RPL7AP56 (ribosomal protein L7a pseudogene 56)
- STXBP5 (syntaxin binding protein 5)
- TRAM1L1 (translocation associated membrane protein 1 like 1)
- DSC3 (desmocollin 3)
- RASGRF1 (Ras protein specific guanine nucleotide releasing factor 1)
- HAVCR1P2 (hepatitis A virus cellular receptor 1 pseudogene 2)
- RPL18P7 (ribosomal protein L18 pseudogene 7)
- TNK2 (tyrosine kinase non receptor 2)
- HTR1A (5-hydroxytryptamine receptor 1A)
- KLF12 (KLF transcription factor 12)
- SPOCK1 (SPARC (osteonectin), cwcv and kazal like domains proteoglycan 1)
- VN1R88P (vomeronasal 1 receptor 88 pseudogene)
- PRR16 (proline rich 16)
- KLHL3 (kelch like family member 3)
- NANOGP8 (Nanog homeobox retrogene P8)
- ISCA1P1 (iron-sulfur cluster assembly 1 pseudogene 1)
- CYP2W1 (cytochrome P450 family 2 subfamily W member 1)
- CTNNA3 (catenin alpha 3)
- FHIT (fragile histidine triad diadenosine triphosphatase)
- ZNF770 (zinc finger protein 770)
- PAMR1 (peptidase domain containing associated with muscle regeneration 1)
- HIVEP3 (HIVEP zinc finger 3)
- CEP170 (centrosomal protein 170)
- RPL18P8 (ribosomal protein L18 pseudogene 8)
- CARD17P (caspase recruitment domain family member 17, pseudogene)
- RPL23AP44 (ribosomal protein L23a pseudogene 44)
- DSC2 (desmocollin 2)
- VN1R89P (vomeronasal 1 receptor 89 pseudogene)
- MIR184 (microRNA 184)
- GRHL2 (grainyhead like transcription factor 2)
- CHST9 (carbohydrate sulfotransferase 9)
- TRPS1 (transcriptional repressor GATA binding 1)
